Organism: Homo sapiens
Source: ChEA3 tissue library, skin
Content: genes co-expressed with the factor in samples of this tissue

Co-expressed genes (300):
NMNAT3 NPY5R KLK1 LRIT2 EGR3 CAPZA3 GATM CDX4 ID4 CCL27 LCE5A CHP2 FZD10 PSG2 ZPR1 BTC MAFB BTBD16 PCDHB4 AADACL2 TOB2 PHYHIPL HOPX NMU C5orf46
LGALSL BMP7 NAP1L2 MPP7 CLEC2A PLAAT1 NECTIN4 DAPL1 KLRF2 GDPD2 GSTA3 WNT16 CCDC152 KRT77 PARD6B ITM2A RMND5A ITM2B KLF5 GATA3 H3-3A MAF ZNF273 ZNF302 OR7E28P
DLG2 FGF23 ARHGEF35 KLF11 SOX21 BCL11B PPP4R3A PDCD4 UNC5CL ANO1 AUTS2 CYP4X1 HIPK1 TMPRSS11GP MBTD1 CLDN8 NAB1 TUFT1 ETV3 REEP1 NHLH2 AXIN2 TNFRSF11A AC025335.1 TET3
IL22RA2 FBXW7 RTN1 ZNF711 SLC46A2 UNC93A ARGLU1 P2RY1 RP11-35D5.4 GIPC2 IL37 TPRG1 NPY1R CD207 HESX1 CD1A KCNJ1 CLDN23 OR9N1P OTUD1 MRFAP1L1 PANK1 TRA2A ENDOU OTUD7A
MSX1 GRHL2 GPBP1L1 VPS36 N4BP2L1 ANGPTL5 CX3CR1 MYRFL WIF1 LRRC1 LONRF1 FOXQ1 KDM2B RNF149 FCER1A RP11-569G9.7 GRIP1 NDFIP2 RERGL NIPAL1 XCR1 HAL SLC19A2 KL TNFRSF19
NEBL CLINT1 HLF HAS1 GLTP BTBD9 PERP CPE IL20RA RPS4XP22 NPTN CYP39A1 PCMTD1 TMEM100 PLEKHF2 PCDHB10 GALNT1 CH507-9B2.9 H3-3B XK SRSF2 BPIFC TMEM9B CLEC5A PRRG3
PARD6G GCH1 SACK1C SLC28A3 ANKRD62P1 ADRB2 USP6 CPEB2 CPEB3 RPL36AP43 CD9 RAB14 SCEL PCDHB14 SH3D19 GNAI1 SPAG16 CUL4A PGRMC2 EGLN3 KIF21A DLX5 YPEL2 SIAH1 TSPAN8
ANKRD46 DSG1 MAL2 AP1AR ITPRID2 FGFR2 P2RY14 SDR16C5 MAP4K5 ZRANB2 RAB1A TFAP2C PCDH9 CYP2C18 CTNNBIP1 SERPINA12 RCBTB2P1 GGTA1P YTHDF2 CTD-2287O16.1 TUSC1 RIOX2 BCL2L10 GAS1 CTD-2104P17.1
FAM135A PPP1R14C GLCCI1 ARL6IP6 MAP3K1 AADAC CYP21A2 ETV7 IL33 SINHCAFP3 AC006994.3 TSPAN13 RAPGEF4 STX11 EGLN1 CYP26B1 EGR2 SMNDC1 PLEKHA1 ZC2HC1A PRRC1 RAB11A PPM1B TTC32 HECA
UBE2E2 GAN AL928654.7 YTHDC1 SLC49A4 GCA ARHGEF26 XG TANC1 RAI2 KPLCE AFTPH THEM5 KMT2E IKZF5 ACADL SH3RF2 ZNF706 PAQR3 SH3BP2 KLRA1P AK4 BCL6 CD1E RBPJP7
TRIT1 RPS20 SPRY1 C11orf71 PPM1L DNAJB6 LPAR4 NACA4P RAB6A DEFB1 CA13 CLCN3 CLDN16 BARX2 LRP4 CHODL ZNRF2 FMO1 ALG13 HOMER2 CD47 RP11-452N17.1 CLPX MEAF6 ELMOD1
PTGDR SRGAP2C PIK3C2B MKRN1 PLA2G4D PTMA ELOVL7 RETREG1 PPP1R2 CMAHP FDX1 NRARP ARAP2 PHF10 TSNAX RAB3D PKIA MMD SORD FAM76B ISOC1 SS18L1 RDH12 NCCRP1 VEGFD

Transcription factor: DBX2 (developing brain homeobox 2)
